Compound: PD183133
Species: Homo sapiens
Database: Probes & Drugs

Targets (11):
- HDAC1 (histone deacetylase 1): biochemical pActivity 6.47
- HDAC10 (histone deacetylase 10): biochemical pActivity 6.47
- HDAC11 (histone deacetylase 11): biochemical pActivity 6.47
- HDAC2 (histone deacetylase 2): biochemical pActivity 6.47
- HDAC3 (histone deacetylase 3): biochemical pActivity 6.47
- HDAC4 (histone deacetylase 4): biochemical pActivity 6.47
- HDAC5 (histone deacetylase 5): biochemical pActivity 6.47
- HDAC6 (histone deacetylase 6): biochemical pActivity 6.47
- HDAC7 (histone deacetylase 7): biochemical pActivity 6.47
- HDAC8 (histone deacetylase 8): biochemical pActivity 6.47
- HDAC9 (histone deacetylase 9): biochemical pActivity 6.47
